# Fibromatosis

Organism: Homo sapiens
Source: Enrichr library DisGeNET
Set type: genes associated with a disease
Resource: https://www.disgenet.org

Genes (13):
- CHAMP1 (chromosome alignment maintaining phosphoprotein 1)
- TOP2A (DNA topoisomerase II alpha)
- PTGS2 (prostaglandin-endoperoxide synthase 2)
- ANTXR2 (ANTXR cell adhesion molecule 2)
- APC (APC regulator of Wnt signaling pathway)
- CAV1 (caveolin 1)
- KIT (KIT proto-oncogene, receptor tyrosine kinase)
- GAPDH (glyceraldehyde-3-phosphate dehydrogenase)
- GRM1 (glutamate metabotropic receptor 1)
- MOV10L1 (Mov10 like RNA helicase 1)
- CTNNB1 (catenin beta 1)
- FOSL1 (FOS like 1, AP-1 transcription factor subunit)
- FN1 (fibronectin 1)
